# antigen processing and presentation of peptide antigen via MHC class I

Organism: Macaca mulatta
Source: Gene Ontology annotations
Aspect: biological process
Evidence codes: IEA electronic annotation

The process in which an antigen-presenting cell expresses a peptide antigen on its cell surface in association with an MHC class I protein complex. Class I here refers to classical class I molecules.

Genes annotated directly: involved in, IEA (4):
- LNPEP (leucyl and cystinyl aminopeptidase)
- ERAP1 (endoplasmic reticulum aminopeptidase 1)
- ERAP2 (endoplasmic reticulum aminopeptidase 2)
- TAPBP (TAP binding protein)

Further genes annotated to more specific terms (30):
- MAMU-E (major histocompatibility complex, class I, E)
- LOC694135 (UL16-binding protein 3)
- LOC694466 (UL16-binding protein 2)
- A0A5F8AGU7
- AZGP1 (alpha-2-glycoprotein 1, zinc-binding)
- A0A5F7Z919
- LOC694372 (class I histocompatibility antigen, Gogo-B*0103 alpha chain-like)
- LOC106995452 (saoe class I histocompatibility antigen, A alpha chain-like)
- MAMU-F (major histocompatibility complex, class I, F)
- MFSD6 (major facilitator superfamily domain containing 6)
- IFI30 (IFI30 lysosomal thiol reductase)
- PSMB8 (proteasome 20S subunit beta 8)
- LOC100426197 (class I histocompatibility antigen, Gogo-B*0101 alpha chain)
- MAMU-DOB (major histocompatibility complex, class II, DO beta)
- CALR (calreticulin)
- IDE (insulin degrading enzyme)
- LOC720132
- H9H2Y6
- LOC106998081 (UL-16 binding protein 5)
- LOC694600 (UL16-binding protein 2)
- A0A5F8A6E2
- LOC719702 (HLA class I histocompatibility antigen, B-46 alpha chain-like)
- H9H333
- B2M (beta-2-microglobulin)
- TAP2 (transporter 2, ATP binding cassette subfamily B member)
- MAMU-A3 (major histocompatibility complex, class I, A)
- TAPBPL (TAP binding protein like)
- CLEC4A (C-type lectin domain family 4 member A)
- LOC694341 (UL16-binding protein 1)
- LOC694076 (UL16-binding protein 6)

Identifier: GO:0002474
Synonyms: peptide antigen processing and presentation via MHC class I
Parent terms: is a antigen processing and presentation of peptide antigen
Child terms with annotated genes: peptide antigen assembly with MHC class I protein complex (4); antigen processing and presentation of endogenous peptide antigen via MHC class I (28); antigen processing and presentation of exogenous peptide antigen via MHC class I (3)
